Gene set: negative regulation of cell cycle process (GO:0010948)
Species: Caenorhabditis elegans
Database: WormEnrichr library Coexpression Predicted GO Biological Process 2018
Set type: genes predicted for the term from their co-expression with genes already linked to it

Genes (200):
Y57A10A.31, cpg-1, sinh-1, meg-4, nmy-2, snpc-1.2, efa-6, hcp-1, ufd-3, nish-1, ulp-1, lin-36, rga-3, smgl-2, npp-14, npp-10, imb-3, gla-3, cgh-1, glp-1, rde-3, ints-1, plk-2, smc-4, pgap-1,
czw-1, msh-6, ints-2, T12C9.7, such-1, msh-2, lem-3, plk-1, kin-4, puf-5, rpn-2, hsr-9, rod-1, gld-4, ima-2, vps-35, wee-1.3, cec-10, pold-1, npp-15, K12D12.5, abi-1, T05H10.1, coh-4, sel-5,
rnp-8, polq-1, dab-1, gld-1, hrde-1, gld-3, nasp-2, hxk-1, cyp-31A2, F26F2.7, spn-4, eri-1, mut-14, dna-2, F25G6.9, ntl-2.2, mrp-7, him-3, F52B5.2, tbcd-1, chl-1, uba-2, samp-1, inx-22, him-6,
cdc-25.1, slfl-5, acly-2, zyg-11, lex-1, mex-6, par-4, rrf-3, inx-14, apr-1, rpn-1, let-99, rcor-1, cdc-48.1, srgp-1, npp-7, hira-1, xpf-1, T16G12.6, mut-7, prg-1, par-3, daz-1, usip-1, vha-7,
zif-1, mrp-4, meg-3, marc-3, eif-2A, spd-5, C01F1.6, gon-14, ifet-1, gfat-2, cpar-1, him-17, zwl-1, daf-18, psme-4, crml-1, spd-2, clk-2, klp-19, pup-2, pole-1, ced-3, natc-1, wrn-1, ego-1,
gpd-1, puf-6, puf-3, fem-3, sqv-1, uba-1, npp-6, meg-2, nfx-1, sun-1, wago-4, puf-8, elli-1, mex-5, rict-1, zyg-9, sin-3, gon-4, zipt-7.1, npp-21, mex-1, sep-1, dagl-2, mes-1, athp-2,
rme-2, ari-1.4, scc-1, kin-18, atx-3, cpg-2, ima-1, ptr-2, isw-1, sart-3, szy-4, usp28, htp-3, mre-11, rbg-3, hpo-9, npp-9, pash-1, ZK973.1, mel-28, meg-1, nos-1, kca-1, C17G10.1, ani-2,
cye-1, orc-1, aka-1, ubr-5, tbc-2, cyp-31A3, cdt-2, drp-1, tim-1, hop-1, him-1, tpp-2, egg-5, npp-3, rtel-1, dog-1, glh-2, egg-4, ect-2, tdc-1, sqv-5, icp-1, ikke-1, hcp-4, cpb-3
